Organism: Homo sapiens
Source: miEAA, NPInter mature

microRNAs (4):
hsa-miR-374a-3p hsa-miR-374b-3p hsa-miR-129-5p hsa-miR-410-3p

microRNA set: NONHSAG002614
